Pleural Neoplasms
Homo sapiens, Rat Genome Database disease ontology annotations

Neoplasms of the thin serous membrane that envelopes the lungs and lines the thoracic cavity. Pleural neoplasms are exceedingly rare and are usually not diagnosed until they are advanced because in the early stages they produce no symptoms.

Identifier: DOID:9000315
Synonyms: pleural cavity neoplasm; pleural cavity tumor; Pleural Neoplasm; pleural tumor; pleura tumor
Parent terms: is a pleural disease; is a Respiratory Tract Neoplasms
Child terms with annotated genes: pleural cancer (20); Malignant Pleural Effusions (4)
Evidence codes: EXP inferred from experiment

Genes annotated directly (2):
- SPP1 (secreted phosphoprotein 1): EXP from CTD PMID:16221779
- NF2 (NF2, moesin-ezrin-radixin like (MERLIN) tumor suppressor): EXP from CTD PMID:23435014

Further genes annotated to more specific terms (23):
- ADA (adenosine deaminase)
- BAP1 (BRCA1 associated deubiquitinase 1)
- BIRC5 (baculoviral IAP repeat containing 5)
- BIRC7 (baculoviral IAP repeat containing 7)
- CHRNA7 (cholinergic receptor nicotinic alpha 7 subunit)
- CSF1R (colony stimulating factor 1 receptor)
- EMX2 (empty spiracles homeobox 2)
- EZH2 (enhancer of zeste 2 polycomb repressive complex 2 subunit)
- IL10 (interleukin 10)
- IL7R (interleukin 7 receptor)
- KDM6A (lysine demethylase 6A)
- MIR192 (microRNA 192)
- MIR193A (microRNA 193a)
- MIR200B (microRNA 200b)
- MLH1 (mutL homolog 1)
- MMP2 (matrix metallopeptidase 2)
- MMP9 (matrix metallopeptidase 9)
- NCOA2 (nuclear receptor coactivator 2)
- RAD21 (RAD21 cohesin complex component)
- SETD2 (SET domain containing 2, histone lysine methyltransferase)
- SLC7A5 (solute carrier family 7 member 5)
- SMO (smoothened, frizzled class receptor)
- XIAP (X-linked inhibitor of apoptosis)
